TF1
Homo sapiens, Harmonizome dataset CCLE Cell Line Gene CNV Profiles

Set type: cell line
Association: gene-cell line associations by copy number variation of gene across cell lines
Measurement: copy number variation by microarray

High copy number (1141):
LINC00933, TLNRD1, MESD, TRABD2B, DMRTA2, ZNF592, GTF2A1L, CEMIP, GOLGA6L5P, MIR549A, DNM1P41, ARNT2, ZSCAN2, ABHD17C, WDR73, SEC11A, STARD5, SLC28A1, FAF1, GOLGA2P7, LOC440300, HRG, SAXO2, TMC3, NMB,
EFL1, MIR4514, ASB18, CFAP161, UBE2Q2P16, GOLGA6L4, UBE2Q2P1, TTTY22, MEX3B, CDKN2C, STON1-GTF2A1L, IL16, SCAND2P, ELAVL4, ERG, BEND5, CPEB1, LOC283692, LOC338963, AP3B2, LOC283693, WHAMM, FSD2, SCARNA15, GPC6-AS2,
MIR4515, TM6SF1, RAMAC, BNC1, C15orf40, BTBD1, SLITRK5, MIR4500, USP9Y, DDX3Y, NLGN4Y, NLGN4Y-AS1, TMSB4Y, GYG2P1, TTTY15, DCT, TGDS, GPR180, UTY, SKINT1L, MIR4500HG, MIR548AP, SH3GL3, EFL1P1, SOX21,
FRMPD2B, GOLGA6L10, ADAMTS7P1, SLC5A9, SIPA1L3, LINC00665, LOC100134317, ACTN4, PPP1R14A, SPINT2, DPF1, MAP4K1, KCNK6, EIF3K, YIF1B, C19orf33, RYR1, CATSPERG, ZNF146, ZNF565, CAPNS1, PSMD8, COX7A1, TBCB, TSLIG3C,
SPRED3, RASGRP4, GGN, POLR2I, ZNF461, ZNF260, ZNF829, ZNF567, ZNF382, ZNF529, ZNF566, LOC728752, ZFP82, LOC644189, ZNF568, PDE8A, DKC1, GAB3, ALPK3, SNORA36A, MPP1, MIR664B, SNORA56, RIPPLY3, PIGP,
SIM2, HLCS, VPS26C, DSCR9, DYRK1A, POFUT2, LOC642852, ADARB1, COL18A1-AS2, COL18A1-AS1, ZNF345, ZNF790-AS1, ZNF790, ZNF850, ZNF383, ZNF585B, ZNF585A, ZNF420, HDGFL3, RBMY3AP, TTC3, TTTY16, CTNNA3, PRKY, AMELY,
ZFP14, TTTY12, RBMY1A3P, TTTY11, TTTY18, TTTY19, LINC00313, LINC00319, GOLGA2P9, SIK1, TGIF2LY, FFAR3, ZNF492, ZNF99, ST3GAL3, PTPRF, KDM4A-AS1, KDM4A, SZT2, HYI, CDC20, MED8, ELOVL1, DDX11L10, LOC284412,
LINC00353, LINC00433, U2AF1L4, NFKBID, NPHS1, APLP1, HCST, PSENEN, KIRREL2, IGFLR1, TYROBP, PROSER3, LIN37, ARHGAP33, PRODH2, HSPB6, SYNE4, SDHAF1, THAP8, CLIP3, ALKBH6, LRFN3, LOC642423, PSMG1, HMGN1,
BRWD1, BRWD1-AS1, ETS2, LINC00114, TMEM147, LOC100506469, KRTDAP, GAPDHS, DMKN, SBSN, DSCR10, KCNJ15, KCNJ6, PRAMEF2, TMBIM6, DSCR8, DSCR4, UPK1A, UPK1A-AS1, ETV2, ZBTB32, COX6B1, HAUS5, RBM42, KMT2B,
FAM187B, ATP4A, FXYD3, FXYD7, FXYD1, LGI4, FXYD5, CCDC178, ZNF728, FZD8, MIR4683, UBA2, ZNF302, SCGB1B2P, WTIP, AGBL4, SYF2, ZNF599, ZNF181, TIE1, MPL, SIGLEC5, GARRE1, GPI, PDCD2L,
HOMER2, XGY2, SRY, ZFY, RPS4Y1, LINC00278, ANKRD30B, ZNF875, ZNF573, ZNF571, ZNF781, ZFP30, ZNF607, ZNF527, LOC100631378, LOC644554, WDR87, MAG, CD22, FFAR1, HAMP, USF2, MIR5196, FFAR2, LOC100128682,
WDR62, LINC00559, HPN, SCN1B, ZNF792, GRAMD1A, HPN-AS1, ZNF540, ZNF571-AS1, ZNF793, LSR, MIR622, PCDH11Y, TBL1Y, SCGB2B3P, SCGB2B2, RSRP1, TPM4, LINC00905, KRTAP10-10, ZNF91, ZNF724, ZNF569, ZNF570, LTBP1,
ZNF729, ZNF98, LOC400685, FMNL3, CHLSN, GOLGA6L9, RPS17, SDHAP2, MIR570, GPC5-AS1, RGPD4, UBE2Q2P2, ZNF676, CACNA1C, LINC00410, ZNF30, LINC00904, HAVCR1P1, DNASE2, ACTL9, MBD3L1, MUC16, ZNF558, LOC641367, ZNF100,
ZNF490, SNORA2C, KANSL2, SNORA2A, MIR1291, SNORA2B, CCNT1, LALBA, OR8S1, TMLHE, CLIC2, SLC39A12-AS1, SLC39A12, TSPEAR, ZNF43, RTBDN, MAST1, CTAG2, ZNF254, GADD45GIP1, RAD23A, KLF1, SYCE2, GCDH, FARSA,
CALR, DAND5, THSD7B, OR2Z1, EDN2, HIVEP3, H1-7, ZNF641, MED26, PTCH1, ZNF791, ANP32D, LYLDT1, MIR18A, MIR92A1, MIR17, MIR20A, MIR19A, MIR17HG, MIR19B1, LINC00379, RAB39B, MTCP1, CMC4, FUNDC2,
BRCC3, SLITRK2, MIR890, MIR891A, MIR891B, MIR888, MIR892A, MIR892B, CYP4A11, CYP4X1, PCED1B-AS1, PCED1B, MIR4698, TSPY2, AMIGO2, GET3, TRIR, TNPO2, DHPS, MAN2B1, WDR83, WDR83OS, FBXW9, SNORD41, ZNF208,
NUTM2A, MUC20, CCDC184, OR10AD1, PFKM, ASB8, SLC19A1, PIN1P1, CBR1, SETD4, F8, SLC35D1, SMIM9, SERBP1, IL12RB2, ZNF564, IL23R, C1orf141, CYP4A22, CYP4Z2P, CYP4B1, ZNF844, ZNF700, ZNF878, ZNF763,
ZNF433, CYP4Z1, SHFL, RDH8, COL5A3, C3P1, OLFM2, SLC38A4, LINC00938, FOXE3, FOXD2-AS1, FOXD2, CMPK1, HOOK2, BEST2, ALG6, TMEM106C, DLEU2L, ITGB3BP, RNASEH2A, PRDX2, JUNB, PGM1, FOXD3, ZNF439,
ZNF69, LINC00466, ADAMTSL3, INSL5, DYNLT5, DNAI4, MIER1, RNF11, C1orf185, CBR3, GPX7, EPS15, ZNF653, ACP5, ZNF627, ELOF1, PRKCSH, ODAD3, CNN1, ECSIT, ELAVL3, RGL3, EPOR, MIR3117, RPE65,
DEPDC1, SHISAL2A, ZNF709, ZNF799, ZNF136, ZNF625, SENP1, ANKRD13C-DT, LRRC40, LRRC7, ZNF625-ZNF20, ZNF788P, ZNF20, SLC48A1, ECHDC3, USP6NL, PLEKHA8P1, CHAF1B, MORC3, LINC00710, SFTA1P, CELF2-AS2, TEX38, EFCAB14-AS1, EFCAB14,
TAL1, PDZK1IP1, LINC00853, STIL, NFIX, ATPAF1, SYBU, FAAHP1, CLDN14, COA7, ZYG11B, SCAF11, DNMT1, MIR4322, EIF3G, S1PR2, P2RY11, SNORD105, SNORD105B, MRPL4, PPAN, SLC38A1, PPAN-P2RY11, ICAM1, ANGPTL6,
ICAM5, ICAM4, ARID2, CDC37, MIR1181, ZGLP1, FDX2, RAVER1, COL2A1, ORC1, PRPF38A, CC2D1B, TYK2, ICAM3, ZNF491, ZNF440, ZNF441, LSM14A, ZNF257, ANKRD13C, OSBPL9, KCTD15, TTC39A, CBR3-AS1, ZNF658,
ZNF44, ZNF563, ZNF442, DOP1B, MIR4794, CEBPA-DT, CEBPG, PEPD, MIR1262, DIRAS3, KCNV1, WLS, DNAJC6, RPP38, RPP38-DT, PPIAP30, ZNF443, MINDY3, ACBD7, OLAH, SCMH1, DAZ1, HPDL, MUTYH, TOE1,
MMACHC, PRDX1, CCDC163, TMEM69, NASP, RPS15AP10, CCDC17, GPBP1L1, SGIP1, CTH, UPF2, GPC6, ZNF823, RACGAP1P1, DBX2, RAPGEF3, ENDOU, RPAP3, ZYG11A, VBP1, AK4, MIR514A1, SRSF11, KNCN, MKNK1-AS1,
DMBX1, MKNK1, MOB3C, NSUN4, FAAH, ANGPTL3, MIR4480, CELF2, SLC38A2, NUDT5, MIR761, ZFYVE9, ZNF833P, MIR3671, MIR101-1, GPC5, VDR, ATG4C, TUT4, UROD, HECTD3, CEBPA, LINC00102, CD99, CD99P1,
XG, RAVER2, ZSWIM5, EFCAB7, SLC7A10, LRP3, PROSER2-AS1, PROSER2, NRDC, CHST8, LOC283070, PDE4B, CACHD1, GADD45A, GNG12, PHYH, MCM10, UCMA, GNG12-AS1, TXNDC12, BTF3L4, KTI12, RAB3B, NMT2, FAM171A1,
ZBTB3, HDAC7, ITGA8, SFMBT2, LINC01144, TESK2, AKR1A1, CUBN, KLHL27, TTC4, CAMK1D, ECHDC2, PODN, ITIH5, ZNF682, NELL2, ANO6, SLC1A7, TWF1, IRAK4, PUS7L, ADAMTS20, TSPAN1, LURAP1, POMGNT1,
LEPROT, EBAG9, FMR1NB, FMR1, FMR1-AS1, MIR506, MIR507, MIR508, MIR510, MIR514B, MIR509-2, MIR509-1, MIR509-3, DOCK7, USP1, L1TD1, UQCRH, OPTN, LRRC41, RAD54L, KANK4, CDC123, ASMT, AKAP17A, PDE4A,
TMEM53, MIR5584, ZBED1, DHRSX, ROR1, EIF2B3, MIR4422, DMRTB1, SLC25A3P1, PKHD1L1, MIR1265, PLPP3, PRKAA2, CCDC3, CYB5R5, MRPL37, CDCP2, MIR4781, TMEM59, LDLRAD1, CDNF, SUV39H2, HSPA14, KIF2C, SNORD46,
SNORD55, BEST4, SNORD38B, SNORD38A, RPS8, DYNLT4, BTBD19, PLK3, PTCH2, PRPF18, BEND7, ZNF737, PRKCQ-AS1, RSU1, PRKCQ, ST8SIA6-AS1, TRDMT1, HACD1, ZNF90, MROH7, MROH7-TTC4, MAGOH, CZIB, CPT2, GTPBP6,
PLCXD1, LINC00685, TM2D1, ITIH2, KIN, ATP5F1C, TAF3, GATA3-AS1, GATA3, SCP2, C8B, ERVV-1, MIR5095, MIR548I4, SIGLEC14, TCEANC2, LPAR2, GMIP, ATP13A1, PARS2, TACSTD2, OMA1, RNF220, LOC100507634, USP24,
CHERP, CALR3, C19orf44, LOC100133286, LINC00663, NDUFA13, YJEFN3, CILP2, TSSK6, PBX4, ARMH1, TMEM161A, FYB2, SSBP3, DCLRE1C, SEPHS1, FAM107B, VIM, COL18A1, IL3RA, CSF2RA, MIR3690, CRLF2, ASMTL-AS1, SLC25A6,
KLF17, LOC100507564, ERVV-2, PPP2R3B, DMAP1, ERI3, C8A, NDC1, TMEM117, MEF2B, BORCS8, BORCS8-MEF2B, NFIA, BSND, TMEM61, MIR4426, PCSK9, ZNF101, HSD52, MYSM1, TTC22, FAM151A, JUN, JUN-DT, LOC399715,
ZNF714, ACOT11, UBE2U, FRMD4A, FBH1, ANKRD16, IL15RA, MAU2, LRP8, MIR3155B, MIR3155A, ZNF626, RBM17, MIR1270, IL2RA, GDI2, ST8SIA6, ZNF430, ZNF85, ASMTL, P2RY8, SHOX, ZNF486, DIO1, IFT25,
DAB1, SUGP1, HAPLN4, TM6SF2, YIPF1, RPS4Y2, TTTY10, EIF1AY, MAST2, LINC00707, CCDC24, B4GALT2, DPH2, ATP6V0B, IPO13, ARTN, MIR4711, CYP2J2, HOOK1, C1orf87, ZNF93, ZNF253, ZNF506, SLC35E1, ZNF431,
GLIS1, ZNF826P, GATAD2A, PFKFB3, TTTY5, RBMY2FP, RBMY2EP, SLC6A9, NR2C2AP, RFXANK, NCAN, MAGEC2, EPS15L1, TTTY13, MEIG1, CALML5, UCN3, TUBAL3, CALML3, NET1, PLXDC2, ASB13, CWF19L2, ZNF429, JAK1,
ZNF493, ZNF708, ZNF738, LINC00664, DAZ2, TUBB8, AKR1C8, C1QL3, NWD1, TMEM38A, ZNF14, HAUS8, AKR1C3, LINC00200, ADORA2A, ADORA2A-AS1, LINC00705, MANCR, TASOR2, AKR1C4, STAM, PGLS, UNC13A, NIBAN3, COLGALT1,
GTPBP3, ANO8, SLC27A1, SPATA6, AKR1E2, SMIM7, AKR1C6P, PTER, DIP2C-AS1, MIR5699, IDI1, IDI2-AS1, IDI2, GTPBP4, MYO9B, WDR37, F2RL3, SIN3B, NXNL1, TMEM221, MVB12A, BST2, PLVAP, KDM5D, MIR514A3,
MIR514A2, SPANXN4, LEPR, TXLNGY, BCORP1, TTTY14, HLA-DQB1, AKR1C1, MAMLD1, SEC61A2, MIR2114, DDA1, MRPL34, ANKLE1, ABHD8, ADARB2-AS1, DAD1, AHI1, LARP4B, AKR1C2, ADARB2, UBE2NL, SLITRK4, SPANXN2, NCOA7,
ABHD4, DHTKD1, NR2F6, OCEL1, USE1, USHBP1, BABAM1, MYB, ZMYND11, SPANXN1, SPANXN3, C1orf210, EOLA1-DT, IDS, EOLA2-DT, CBS, SPECC1L, U2AF1, DIP2C, TMEM125, MIR4797, DLG1-AS1, CIMAP2, MTM1, MTMR1,
PKNOX1, CRYAA, MELTF-AS1, SENP5, EBNA1BP2, CFAP144, CEP19, PIGX, PAK2, MIR4330, HMGB3, CD99L2, CFAP57, PCYT1A, LINC00885, TM4SF19, DYNLT2B, TM4SF19-DYNLT2B, BDH1, SLC51A, ZDHHC19, EOLA1, MAGEA11, EOLA2, FYTTD1,
RNF168, UBXN7, SMCO1, WDR53, MELTF, NRROS, NCBP2AS2, DENND5A, NCBP2, PIGZ, MIR452, GABRE, MAGEA4, CNGA2, FATE1, GPR50, PRRG3, VMA21, AFF2, LRCH3, TMEM185A, PPCS, MIR922, XXYLT1, TMEM41B,
DUSP9, CCNQ, PNCK, SLC6A8, CPAMD8, MIR105-2, MIR105-1, MIR767, LSG1, FAM43A, ZMYND12, RPL35A, RUBCN, HSF2BP, TSPY8, TSPY1, BGN, FAM197Y2, FAM197Y5, TSPY4, TSPY3, RIMKLA, PPIH, CCDC30, YBX1,
ZNF691, ATP13A3-DT, LOC100129924, C1orf50, P3H1, CLDN19, SVBP, ERMAP, ATP13A3, GP5, SLC2A1-DT, CPN2, LRRC15, LINC00887, LOC100507391, FOXJ3, GUCA2A, GUCA2B, MAGEA5P, HES1, PNMA3, TNK2, PNMA5, MAGEA6, CETN2,
CSAG1, MAGEA12, MAGEA3, OPN1MW, OPN1MW2, LMLN, ABCD1, BCAP31, IDH3G, PLXNB3, SRPK3, SSR4, MIR718, IRAK1, ATP2B3, HCFC1, TMEM187, MIR3202-2, MIR3202-1, TTTY20, GABRQ, PASD1, MGC2889, PLAAT1, ATP13A5,
SLC2A1, L1CAM, PDZD4, DRC9, NAA10, RENBP, MAGEA10, LOC100533997, LOC647323, DPPA2P3, NSDHL, TKTL1, TEX28, OPN1LW, ACAP2, PTPRN2

Low copy number (321):
MEIS2, LOC100130238, SNORA49, EP400P1, NOC4L, GALNT9, DDX51, MMP17, SFSWAP, SNX4, LRCOL1, P2RX2, ZNF26, LINC00939, LINC00943, ZNF84, ZNF140, ANAPC5, SNRNP35, MORN3, MIR3908, RILPL1, TMED2, DDX55, RILPL2,
KMT5A, MTRFR, CDK2AP1, MIR4326, ARFGAP1, COL20A1, EEF1A2, FLJ16779, MIR124-3, BIRC7, MIR3196, LINC00029, CHRNA4, NKAIN4, LINC01056, YTHDF1, BHLHE23, GID8, SLC17A9, LOC63930, ENKD1, C16orf86, ACD, PARD6A, CARMIL2,
SPACA9, AK8, MLXIP, BCL7A, DIABLO, B3GNT4, VPS33A, IL31, ABCB9, ARL6IP4, MIR4304, OGFOD2, VPS37B, HIP1R, PITPNM2, LOC100507091, HCAR3, HCAR1, DENR, CCDC62, CLIP1-AS1, HCAR2, CLIP1, WASHC2A, SETD1B,
LINC01089, PSMD9, HPD, RHOF, TMEM120B, EP400, CDH9, AP3B1, PUS1, FBRSL1, ABI1, LOC440117, LINC00944, ZNF10, ZNF605, GTF3C5, GFOD2, ATP6V0A2, KNTC1, ORAI1, MPHOSPH9, EIF2B1, DIDO1, KCNQ2, TSC1,
CTCF, RNF34, LRRC43, RSRC2, ZCCHC8, UBC, DHX37, MIR5188, AACS, ARMH4, ULK1, GFI1B, SH3BP5, RANBP10, NMUR2, CFAP251, ZNF704, PGAM5, SBNO1, GTF2H3, ZNF268, KDM2B, DIAPH2, CCDC92, PMFBP1,
PXMP2, LOC728743, RARRES2, REPIN1, LINC00996, ZNF775, GIMAP8, GIMAP7, LRRC61, ZBED10P, GIMAP6, GIMAP4, GIMAP1, GIMAP1-GIMAP5, TMEM176B, TMEM176A, GIMAP5, GIMAP2, KCNH2, ASIC3, ABCB8, TMUB1, ANO3, ZNF467, KRABD3,
SSPOP, ZNF746, ZNF212, ZNF783, ZNF777, ZNF786, ZNF425, ZNF398, ACTR3C, ZNF664, ANKLE2, RFLNA, CRYGN, WDR86-AS1, MIR3907, GBX1, WDR86, RHEB, CHPF2, ABCF2, SMARCD3, ASB10, MIR671, DRICH1, PRKAG2-AS1,
LINC01003, FABP5P3, VPREB3, MMP11, ZNF70, CHCHD10, C22orf15, AOC1, FASTK, C7orf33, ZNF282, LOC155060, PDIA4, IGLL1, HAR1A, HAR1B, GALNT11, MIF, SLC2A11, MIF-AS1, DERL3, DNAH10, GOLGA3, NUB1, XRCC2,
ATG9B, RGL4, SNTN, PRICKLE2-AS3, PRICKLE2-AS2, PSMD6, PSMD6-AS2, PRICKLE2-AS1, LINC00994, GUSBP11, SCARB1, ZNF767P, PTCHD1-AS, LRRC20, NCOR2, AGAP3, ACTR3B, CDK5, SLC4A2, C3orf49, THOC7, PRICKLE2, TFEC, CUL1, CHFR,
GALNTL5, MAVS, ATP6V0E2, MIR4272, LRRC37A, CARINH, CEP15, FEZF2, ATP6V0E2-AS1, ZNF862, SIPA1L1, KMT2C, MIR3136, KBTBD8, PTPRG-AS1, HERC2, SYNPR-AS1, SHQ1, LINC00870, CABIN1, TMF1, MIR3140, MIR4453, MIR4453HG, UBA3,
ARL6IP5, GPR27, PROK2, GXYLT2, LMOD3, ADAMTS9-AS2, EZH2, LINC00698, MAGI1-AS1, POLE, ATXN7, SLF1, ZNF664-RFLNA, LINC00317, ETV6, EBLN2, RYBP, ARL17B, BRI3BP, POTED, SYNPR, LINC00308, NOS3, TCTN2, MIR1284,
PPP4R2, EOGT, SLC25A26, LINC00320, EIF4E3, PRKAG2, FBXW7, MIR3156-3, TPTE, LOC340357, PDZRN3, LRRTM4, LINC00113, FRMD4B, MITF, DSCAM, ZFHX3, BTG3, RBMS3, C21orf91-OT1, LINC03147, LOC642361, CADPS, LRIG1, C21orf91,
MIR99A, MIRLET7C, MIR125B2, CXADR, LINC01549, TMPRSS15, ZDHHC11, SMARCB1, DDT, KDM4C, KIAA0825, TMEM132B, ANKRD20A11P, BCRP2, LOC388813, SAMSN1-AS1, GSTM2, HSPA13, PIP5K1B, NRIP1, CCBE1
